Organism: Homo sapiens
Source: Enrichr library Rummagene kinases
Set type: gene sets mined from supplementary tables of open-access papers
Resource: https://rummagene.com/

Genes (42):
BCL2, CACNA1H, CACNG3, CAMK4, CDH22, CRYM, DACH1, DHCR24, DYNC1I1, ELK1, EPHA5, FILIP1, GAP43, GFAP, GRAMD1C, HIF3A, HMGCR, HS3ST4, HTR2C, INF2, LONRF3, LPP, NEFM, PAK1, PARD3,
PCSK2, PDLIM5, PTCH1, RASGRP1, RHOBTB3, RIMS1, ROCK1, SCN3B, SERPINE2, SGK1, SH3BP5, SLC39A10, SPHKAP, SPON2, TMEM38A, WNT10B, ZCCHC8

Set: PMC8554124-DataSheet6.XLSX-4-CAMKK2 CAMKK2
Study: PMC8554124
